Joubert syndrome 13
Homo sapiens, Rat Genome Database disease ontology annotations

A Joubert syndrome that has material basis in homozygous or compound heterozygous mutation in the TCTN1 gene on chromosome 12q24.

Identifier: DOID:0110982
Synonyms: JBTS13
Parent terms: is a Joubert syndrome
Evidence codes: IAGP association of genotype and phenotype

Genes annotated directly (1):
- TCTN1 (tectonic family member 1): IAGP from ClinVar; IAGP from OMIM; IAGP from ClinVar PMID:16199547; 4 more
